Relations of Homo sapiens RPL12P19 in curated interaction databases, through Pathway Commons

RPL12P19 interacts with EWSR1 (BioGRID) [PMID 24999758].